microtubule site clamp
Saccharomyces cerevisiae S288C, Gene Ontology annotations

The binding activity of a molecule that attaches the spindle microtubules to the kinetochore.

Identifier: GO:1990644
Parent terms: is a protein-macromolecule adaptor activity
Aspect: molecular function
Evidence codes: IBA biological aspect of ancestor

Genes annotated directly (1):
- CSM1 (Csm1p): enables, IBA
